GO term: Fc-gamma receptor signaling pathway involved in phagocytosis
Species: Bos taurus
Database: Gene Ontology annotations
Description: An Fc-gamma receptor signaling pathway that contributes to the endocytic engulfment of external particulate material by phagocytes.
Identifier: GO:0038096
Synonyms: Fc gamma receptor-dependent phagocytosis; Fc-gamma receptor signalling pathway involved in phagocytosis; Fcgamma receptor-mediated phagocytosis; IgG-mediated phagocytosis
Parent terms: is a Fc receptor mediated stimulatory signaling pathway; is a Fc-gamma receptor signaling pathway; part of phagocytosis
Aspect: biological process
Evidence codes: IEA electronic annotation

Genes annotated directly (2):
- IFNG (interferon gamma): involved in, IEA
- MYO1G (myosin IG): involved in, IEA
